# phospholipase c-activating g-protein coupled receptor signaling pathway

Organism: Homo sapiens
Source: Harmonizome dataset GO Biological Process Annotations 2015
Set type: biological process

The series of molecular signals generated as a consequence of a G-protein coupled receptor binding to its physiological ligand, where the pathway proceeds with activation of phospholipase C (PLC) and a subsequent increase in the concentration of inositol trisphosphate (IP3) and diacylglycerol (DAG). (Gene Ontology, GO_0007200)

Genes (57):
- HCRTR2 (hypocretin receptor 2)
- LTB4R (leukotriene B4 receptor)
- GNB1 (G protein subunit beta 1)
- P2RY1 (purinergic receptor P2Y1)
- LHCGR (luteinizing hormone/choriogonadotropin receptor)
- ADRA1A (adrenoceptor alpha 1A)
- HRH1 (histamine receptor H1)
- P2RY2 (purinergic receptor P2Y2)
- CXCR2 (C-X-C motif chemokine receptor 2)
- NMUR1 (neuromedin U receptor 1)
- DRD2 (dopamine receptor D2)
- CHRM5 (cholinergic receptor muscarinic 5)
- HRH2 (histamine receptor H2)
- GNA11 (G protein subunit alpha 11)
- HCRT (hypocretin neuropeptide precursor)
- HOMER1 (homer scaffold protein 1)
- CRHR1 (corticotropin releasing hormone receptor 1)
- GRM5 (glutamate metabotropic receptor 5)
- NHERF1 (NHERF family PDZ scaffold protein 1)
- F2R (coagulation factor II thrombin receptor)
- PTH1R (parathyroid hormone 1 receptor)
- NMBR (neuromedin B receptor)
- P2RY6 (pyrimidinergic receptor P2Y6)
- GNA14 (G protein subunit alpha 14)
- GPR139 (G protein-coupled receptor 139)
- P2RY11 (purinergic receptor P2Y11)
- EDNRB (endothelin receptor type B)
- CHRM1 (cholinergic receptor muscarinic 1)
- OPRM1 (opioid receptor mu 1)
- PTGER3 (prostaglandin E receptor 3)
- GNAQ (G protein subunit alpha q)
- NMUR2 (neuromedin U receptor 2)
- GNA15 (G protein subunit alpha 15)
- CHRM4 (cholinergic receptor muscarinic 4)
- TACR1 (tachykinin receptor 1)
- AGTR1 (angiotensin II receptor type 1)
- AGT (angiotensinogen)
- HTR2A (5-hydroxytryptamine receptor 2A)
- CCKBR (cholecystokinin B receptor)
- GNG13 (G protein subunit gamma 13)
- DRD1 (dopamine receptor D1)
- OPRD1 (opioid receptor delta 1)
- OPRK1 (opioid receptor kappa 1)
- PLCE1 (phospholipase C epsilon 1)
- FPR1 (formyl peptide receptor 1)
- F2RL3 (F2R like thrombin or trypsin receptor 3)
- HTR2C (5-hydroxytryptamine receptor 2C)
- CCKAR (cholecystokinin A receptor)
- CHRM2 (cholinergic receptor muscarinic 2)
- ESR1 (estrogen receptor 1)
- MC3R (melanocortin 3 receptor)
- ADRA2A (adrenoceptor alpha 2A)
- P2RY4 (pyrimidinergic receptor P2Y4)
- DRD5 (dopamine receptor D5)
- NTSR2 (neurotensin receptor 2)
- CHRM3 (cholinergic receptor muscarinic 3)
- NPR3 (natriuretic peptide receptor 3)

Link: http://amigo.geneontology.org/amigo/term/GO:0007200
